Gene set: BL5995 (ZNF638)
Species: Homo sapiens
Database: Harmonizome dataset NURSA Protein Complexes
Set type: protein complex
Association: protein-protein complex associations by identification of protein in complex recovered using IP-MS
Measurement: protein complex by immuno-precipitation followed by mass spectrometry

Genes (244):
ABCA13, ACTB, ACTG1, ACTG2, AHNAK, ANAPC7, ANLN, APEX1, API5, ARCN1, ARID3A, ATAD5, BABAM1, BARD1, C4B, CAND1, CCAR1, CCAR2, CCT2, CCT3, CCT4, CCT6A, CCT7, CHD8, CHTF18,
CKAP5, CLASP1, CLASP2, CNOT1, CNOT10, CNOT12, CNOT7, CNOT9, COPB1, COPZ1, CPS1, CPSF6, CTNND1, CUTA, DBT, DCD, DDIT4, DDX17, DDX19A, DDX39A, DDX3Y, DDX46, DDX5, DDX52, DIAPH3,
DIDO1, DLAT, DLD, DLST, DMAP1, DNAJA1, DNM2, DNM3, DSP, EEF1A1, EEF1A2, EEF1G, EIF4A1, EIF4A2, EIF4A3, EIF4G1, ELF1, ELOC, ETS2, FASN, FEN1, FHL3, GAPDH, GATAD2B, GCN1,
GTF2I, GTF2IRD1, GTF2IRD2B, GTF3C1, GTF3C3, GTF3C4, GTF3C5, H1-2, H2AC14, H2AC21, H2AC7, H2BC8, H4C5, HCFC1, HDAC1, HDAC2, HDLBP, HELLS, HLTF, HNRNPC, HNRNPF, HNRNPK, HNRNPLL, HNRNPM, HNRNPU,
HSP90AA1, HSP90AB1, HSPA1A, HSPA1B, HSPA1L, HSPA2, HSPA5, HSPA6, HSPA8, HSPB1, HSPD1, IMPDH2, INO80E, INTS1, IQGAP1, JMJD6, KGD4, KIF11, KIF22, KIF23, KIF2C, KIFC1, KLF5, KNSTRN, KPNB1,
LAS1L, LMNA, MAD1L1, MATR3, MED30, MKI67, MLH1, MMP8, MOB1A, MSH2, MSH6, MTA1, MTA2, MYO18B, MZT2B, NAT10, NEDD1, NELFB, NELFCD, NEO1, NFATC2IP, NPM1, NUMA1, NUP98, OGDH,
ORC3, PABPC1, PARP1, PCBP1, PCBP2, PCBP3, PCMTD1, PDCD10, PDHX, PGK1, PMS2, POLD1, PRDX1, PRDX6, PRPF40A, PTBP1, PUF60, QKI, RACGAP1, RAD50, RANGAP1, RAVER1, RBBP7, RBM39, RBMX,
RCOR1, RFC1, RFC2, RFC3, RFC4, RFC5, RGPD8, RIF1, RPA1, RPA2, RPRD2, RPS3, RRM2, RUVBL1, RUVBL2, RXRB, S100A9, SACS, SAFB2, SCAF8, SEPTIN9, SMARCA4, SMARCAD1, SMARCC2, SMC1A,
SMC2, SMC3, SNRPD3, SRRM2, SYMPK, TARDBP, TASOR, TCOF1, TKT, TMPO, TNPO1, TOP2A, TPR, TPX2, TRIM28, TRIP11, TRIP13, TUBA1B, TUBA1C, TUBA3E, TUBA4A, TUBB, TUBB2A, TUBB4B, TUBB6,
TUBB7P, TUBG1, TUBG2, TUBGCP2, TUBGCP3, TUBGCP4, U2AF1, UBA52, VIM, WAPL, WDR19, WDR5, WDR82, WIZ, WRNIP1, XPO1, XRCC6, YWHAZ, ZNF638
